microRNA: mmu-miR-122
Species: Mus musculus
Database: miRecords validated targets

Validated targets (11):
- Bckdk (branched chain ketoacid dehydrogenase kinase): PMID 18158304
- Cers6 (ceramide synthase 6): PMID 18438401
- Tmed3 (transmembrane p24 trafficking protein 3): PMID 18438401
- Tmem50b (transmembrane protein 50B): PMID 18438401
- Cd320 (CD320 antigen): PMID 18158304
- Hjv (hemojuvelin BMP co-receptor): PMID 18438401
- Gpx7 (glutathione peroxidase 7): PMID 18438401
- Slc7a1 (solute carrier family 7 (cationic amino acid transporter, y+ system), member 1): PMID 17179747
- Slc35a4 (solute carrier family 35, member A4): PMID 18438401
- Nrdg3: PMID 18158304
- Aldoa (aldolase A, fructose-bisphosphate): PMID 18158304, 18438401
